geniculate ganglion SPARCL1 neuron, peripheral nervous system
Homo sapiens, Human Reference Atlas ASCT+B tables

Located in: geniculate ganglion
Organ: peripheral nervous system
References: Sato (2017) https://doi.org/10.1159/000470835; https://doi.org/10.1159/000470835

Protein markers (1):
- SPARCL1 (SPARC like 1)
